Familial digital arthropathy-brachydactyly
Homo sapiens, Orphanet rare diseases and associated genes

Familial digital arthropathy-brachydactyly is characterised by the association of arthropathy of interphalangeal, metacarpophalangeal and metatarsophalangeal joints with brachydactyly of the middle and distal phalanges. It has been described in numerous members from five generations of one large family. Inheritance is autosomal dominant.

Identifier: ORPHA:85169
Parent terms: is a Dysostosis with brachydactyly without extraskeletal manifestations; is a TRPV4-related bone disorder

Associated genes (1):
- TRPV4 (transient receptor potential cation channel subfamily V member 4): disease-causing germline mutation(s) (loss of function), PMID:21964574 PMID:24830047
